microRNA set: chemorepulsion of branchiomotor axon (GO:0021793)
Species: Mus musculus
Database: miEAA, GO Annotations indirect mature

microRNAs (10):
mmu-miR-139-3p mmu-miR-194-5p mmu-miR-1969 mmu-miR-329-3p mmu-miR-362-3p mmu-miR-3967 mmu-miR-466i-3p mmu-miR-5121 mmu-miR-743a-3p mmu-miR-743b-3p
